reproductive system development
Homo sapiens, Harmonizome dataset GO Biological Process Annotations 2015

The progression of the reproductive system over time from its formation to the mature structure. The reproductive system consists of the organs that function in reproduction. (Gene Ontology, GO_0061458)

Link: http://amigo.geneontology.org/amigo/term/GO:0061458
Set type: biological process

Genes (25):
NDUFS6, BMP6, SPATA22, HSD17B3, PDGFRA, SRD5A2, SOX2, WT1, LHCGR, ASB1, FGF8, GJB2, UBE2Q1, WNT9B, BMP5, LGR4, SHH, TBX3, PLEKHA5, HOXD13, HOXA13, DNAAF11, CTNNB1, DHCR24, TEX15
